# Myopia, Degenerative

Organism: Homo sapiens
Source: Harmonizome dataset HuGE Navigator Gene-Phenotype Associations
Set type: phenotype
Association: gene-phenotype associations by automated GWAS curation
Measurement: genetic association by text-mining

Genes (42):
- COL1A1 (collagen type I alpha 1 chain)
- VIP (vasoactive intestinal peptide)
- MYOC (myocilin)
- PAX6 (paired box 6)
- FOS (Fos proto-oncogene, AP-1 transcription factor subunit)
- FGF10 (fibroblast growth factor 10)
- MYP15 (myopia 15)
- MIR4660 (microRNA 4660)
- TIMP3 (TIMP metallopeptidase inhibitor 3)
- MIR100HG (mir-100-let-7a-2-mir-125b-1 cluster host gene)
- IGFBP4 (insulin like growth factor binding protein 4)
- VIPR2 (vasoactive intestinal peptide receptor 2)
- KERA (keratocan)
- IGFBP3 (insulin like growth factor binding protein 3)
- MYP11 (myopia 11 (high grade, autosomal dominant))
- IGF1 (insulin like growth factor 1)
- ACAN (aggrecan)
- VEGFA (vascular endothelial growth factor A)
- ARMS2 (age-related maculopathy susceptibility 2)
- COL9A2 (collagen type IX alpha 2 chain)
- TGFB1 (transforming growth factor beta 1)
- FMOD (fibromodulin)
- HGF (hepatocyte growth factor)
- HLA-DQB1 (major histocompatibility complex, class II, DQ beta 1)
- MTHFR (methylenetetrahydrofolate reductase)
- PPP1R3B (protein phosphatase 1 regulatory subunit 3B)
- MSRA (methionine sulfoxide reductase A)
- LUM (lumican)
- CFH (complement factor H)
- BLID (BH3-like motif containing, cell death inducer)
- EGR1 (early growth response 1)
- MMP2 (matrix metallopeptidase 2)
- F13A1 (coagulation factor XIII A chain)
- TGIF1 (TGFB induced factor homeobox 1)
- DCN (decorin)
- EPYC (epiphycan)
- JUN (Jun proto-oncogene, AP-1 transcription factor subunit)
- CTNND2 (catenin delta 2)
- MYP10 (myopia 10)
- HTRA1 (HtrA serine peptidase 1)
- TIMP2 (TIMP metallopeptidase inhibitor 2)
- CXCL8 (C-X-C motif chemokine ligand 8)
